# cytoskeleton of presynaptic active zone

Organism: Macaca mulatta
Source: Gene Ontology annotations
Aspect: cellular component
Evidence codes: IBA biological aspect of ancestor

The specialized cytoskeletal matrix of the presynaptic active zone. It has specialized functions in organizing synaptic events such as immobilisation or translocation of synaptic vesicles, and assembling active zone components. It is believed to form a molecular scaffold that organizes neurotransmitter release sites.

Genes annotated directly (2):
- PCLO (piccolo presynaptic cytomatrix protein): is active in, IBA
- BSN (bassoon presynaptic cytomatrix protein): is active in, IBA

Identifier: GO:0048788
Synonyms: active zone cytomatrix; pre-synaptic cytoskeletal matrix assembled at active zones; presynaptic cytomatrix assembled at active zones; presynaptic cytoskeletal matrix; presynaptic cytoskeletal matrix assembled at active zones
Parent terms: is a cortical cytoskeleton; is a presynaptic cytoskeleton; part of presynaptic active zone cytoplasmic component
